Organism: Homo sapiens
Source: DoRothEA, low-confidence levels D and E
Confidence scale: A (highest, curated) to E (lowest, predicted from motifs or co-expression)

Confidence E, positive mode of regulation (115):
- OBI1 (ORC ubiquitin ligase 1)
- ZNF675 (zinc finger protein 675)
- RPP38 (ribonuclease P/MRP subunit p38)
- ZNF823 (zinc finger protein 823)
- ZNF253 (zinc finger protein 253)
- TRIM13 (tripartite motif containing 13)
- GATC (glutamyl-tRNA amidotransferase subunit C)
- KCTD6 (potassium channel tetramerization domain containing 6)
- TBPL1 (TATA-box binding protein like 1)
- ZNF195 (zinc finger protein 195)
- ZNF101 (zinc finger protein 101)
- CNEP1R1 (CTD nuclear envelope phosphatase 1 regulatory subunit 1)
- ZNF611 (zinc finger protein 611)
- ANKRD49 (ankyrin repeat domain 49)
- SULT1A3 (sulfotransferase family 1A member 3)
- MSL2 (MSL complex subunit 2)
- PGBD2 (piggyBac transposable element derived 2)
- MITD1 (microtubule interacting and trafficking domain containing 1)
- ZNF613 (zinc finger protein 613)
- C6orf62 (chromosome 6 open reading frame 62)
- TMX3 (thioredoxin related transmembrane protein 3)
- ZNF30 (zinc finger protein 30)
- ZNF595 (zinc finger protein 595)
- NMI (N-myc and STAT interactor)
- ZNF200 (zinc finger protein 200)
- NOL8 (nucleolar protein 8)
- NUP42 (nucleoporin 42)
- COMMD3 (COMM domain containing 3)
- CRYGS (crystallin gamma S)
- ZNF792 (zinc finger protein 792)
- PRR3 (proline rich 3)
- TEFM (transcription elongation factor, mitochondrial)
- POC5 (POC5 centriolar protein)
- ZNF563 (zinc finger protein 563)
- CLK2 (CDC like kinase 2)
- ZNF614 (zinc finger protein 614)
- BIRC2 (baculoviral IAP repeat containing 2)
- GTPBP10 (GTP binding protein 10)
- HHEX (hematopoietically expressed homeobox)
- C8orf76 (chromosome 8 open reading frame 76)
- FNTA (farnesyltransferase, CAAX box, subunit alpha)
- ZNF184 (zinc finger protein 184)
- RCHY1 (ring finger and CHY zinc finger domain containing 1)
- ZNF550 (zinc finger protein 550)
- DCP2 (decapping mRNA 2)
- TRA2A (transformer 2 alpha homolog)
- FSAF1 (40S small subunit processome assembly factor 1)
- ZNF623 (zinc finger protein 623)
- ZNF225 (zinc finger protein 225)
- TMEM170A (transmembrane protein 170A)
- CHTOP (chromatin target of PRMT1)
- ADPGK (ADP dependent glucokinase)
- CXorf38 (chromosome X open reading frame 38)
- FASTKD3 (FASTK mitochondrial RNA regulator 3)
- SFT2D1 (SFT2 domain containing 1)
- TRIM27 (tripartite motif containing 27)
- PCGF1 (polycomb group ring finger 1)
- ZNF616 (zinc finger protein 616)
- TYW5 (tRNA-yW synthesizing protein 5)
- SLC35B3 (solute carrier family 35 member B3)
- CARD8 (caspase recruitment domain family member 8)
- KIN (Kin17 DNA and RNA binding protein)
- MSANTD2 (Myb/SANT DNA binding domain containing 2)
- KLHL12 (kelch like family member 12)
- ZCCHC9 (zinc finger CCHC-type containing 9)
- ZMYM1 (zinc finger MYM-type containing 1)
- INTS8 (integrator complex subunit 8)
- ZDHHC6 (zDHHC palmitoyltransferase 6)
- ZNF440 (zinc finger protein 440)
- TMEM260 (transmembrane protein 260)
- HARS2 (histidyl-tRNA synthetase 2, mitochondrial)
- MED17 (mediator complex subunit 17)
- ZNF286A (zinc finger protein 286A)
- C10orf88 (chromosome 10 open reading frame 88)
- ZNF44 (zinc finger protein 44)
- ZNF684 (zinc finger protein 684)
- MTERF1 (mitochondrial transcription termination factor 1)
- CPOX (coproporphyrinogen oxidase)
- PSME3IP1 (proteasome activator subunit 3 interacting protein 1)
- SIKE1 (suppressor of IKBKE 1)
- ZNF443 (zinc finger protein 443)
- ZNF92 (zinc finger protein 92)
- NT5C3A (5'-nucleotidase, cytosolic IIIA)
- TMPO (thymopoietin)
- ZNF180 (zinc finger protein 180)
- RBM22 (RNA binding motif protein 22)
- TMCO6 (transmembrane and coiled-coil domains 6)
- PCTP (phosphatidylcholine transfer protein)
- CUZD1 (CUB and zona pellucida like domains 1)
- HAUS6 (HAUS augmin like complex subunit 6)
- EYA3 (EYA transcriptional coactivator and phosphatase 3)
- THAP9 (THAP domain containing 9)
- UBA3 (ubiquitin like modifier activating enzyme 3)
- BUB3 (BUB3 mitotic checkpoint protein)
- ZNF761 (zinc finger protein 761)
- ASTE1 (asteroid structure-specific endonuclease 1)
- ZNF816 (zinc finger protein 816)
- TGDS (TDP-glucose 4,6-dehydratase)
- TMEM216 (transmembrane protein 216)
- GORAB (golgin, RAB6 interacting)
- VCPIP1 (valosin containing protein interacting protein 1)
- LIPT1 (lipoyltransferase 1)
- ZBED5 (zinc finger BED-type containing 5)
- DNAJC16 (DnaJ heat shock protein family (Hsp40) member C16)
- TAF5 (TATA-box binding protein associated factor 5)
- RBAK (RB associated KRAB zinc finger)
- ZFP69 (ZFP69 zinc finger protein)
- CMTR2 (cap methyltransferase 2)
- ZNF14 (zinc finger protein 14)
- HAUS3 (HAUS augmin like complex subunit 3)
- PWWP2A (PWWP domain containing 2A)
- RBM48 (RNA binding motif protein 48)
- LSM8 (LSM8 homolog, U6 small nuclear RNA associated)
- ATG12 (autophagy related 12)
- ZNF850 (zinc finger protein 850)

Transcription factor: ZNF799 (zinc finger protein 799)
